Compounds and their targets, Probes & Drugs
Organism: Homo sapiens
Each line gives the genes, then the name.

ROCK2 (biochemical pActivity 7.16) -> PD121248
ROCK2 (biochemical pActivity 7.18) -> Rho-Kinase-IN-1
ROCK2 (biochemical pActivity 7.4) -> PMID28048944-Compound-2
ROCK2 (biochemical pActivity 7.48); PRKG1 (biochemical pActivity 5.25) -> PD086099
ROCK2 (biochemical pActivity 7.48); ROCK1 (biochemical pActivity 5.49) -> ROCK2-IN-6 (hydrochloride)
ROCK2 (biochemical pActivity 7.52) -> PMID28048944-Compound-3
ROCK2 (biochemical pActivity 7.54) -> PD134702
ROCK2 (biochemical pActivity 7.94) -> PD128946
ROCK2 (biochemical pActivity 8.52) -> PD218645
ROCK2 (biochemical pActivity 8.89) -> PD242136
ROCK2 (biochemical pActivity 8.92) -> ROCK-IN-1
ROCK2 (biochemical pActivity 9.1); ROCK1 (biochemical pActivity 8.15) -> Tricyclic compound 4
ROCK2 (cellular pActivity 6.33) -> K252d
ROCK2 (inhibitor; biochemical pActivity 5.76); FN3K (inhibitor; biochemical pActivity 5.65); ROCK1 (inhibitor; biochemical pActivity 5.78) -> GSK398099A
ROCK2 (inhibitor; biochemical pActivity 6.11); ROCK1 (inhibitor; biochemical pActivity 6.2; cellular pActivity 7.12) -> GSK317354A
ROCK2 (inhibitor; biochemical pActivity 6.52) -> zelasudil
ROCK2 (inhibitor; biochemical pActivity 8.11); ROCK1 (inhibitor; biochemical pActivity 8.0) -> ROCK inhibitor 3
ROCK2 (inhibitor; biochemical pActivity 8.29) -> sovesudil
ROCK2 (inhibitor; biochemical pActivity 8.7); ROCK1 (inhibitor; biochemical pActivity 8.7) -> VEROSUDIL
ROCK2 (inhibitor; biochemical pActivity 9.0); CDC42BPA (inhibitor; biochemical pActivity 7.13) -> compound 11d [DOI: 10.1039/c0md00194e]
ROR1 (biochemical pActivity 6.49; cellular pActivity 7.0) -> LDR102
ROR1 (cellular pActivity 6.33) -> ARI-1
ROR2 (biochemical pActivity 7.37); ROR1 (biochemical pActivity 7.96; cellular pActivity 7.89) -> Antitumor agent-127
RORA (agonist) -> PD047725
RORA (biochemical pActivity 4.67); NR5A1 (biochemical pActivity 4.86) -> ML018
RORA (biochemical pActivity 5.05); RORC (cellular pActivity 4.68) -> PD218309
RORA (biochemical pActivity 5.37) -> PD218038
RORA (biochemical pActivity 5.61) -> ML124
RORA (cellular pActivity 4.95) -> Quresimin A
RORA (cellular pActivity 5.07); RORC (biochemical pActivity 8.3; cellular pActivity 7.69) -> RORγt inverse agonist 23
RORA (cellular pActivity 5.27); RORB (cellular pActivity 5.27); RORC (inverse agonist; biochemical pActivity 7.92; cellular pActivity 7.33) -> GNE-3500
RORA (cellular pActivity 6.32); RORC (cellular pActivity 5.5); RORB (cellular pActivity 5.82) -> SR3335
RORA (inverse agonist; biochemical pActivity 6.76; cellular pActivity 6.05); RORC (inverse agonist; biochemical pActivity 6.95; cellular pActivity 6.18); RORB (cellular pActivity 5.96) -> SR1001
RORB (agonist; biochemical pActivity 6.84); RORA (agonist; biochemical pActivity 5.42) -> CD2314
RORB (cellular pActivity 5.92); RORC (biochemical pActivity 7.22; cellular pActivity 6.39) -> PD085821
RORC (allosteric modulator; biochemical pActivity 9.0; cellular pActivity 7.42) -> compound 25 [Zhang et al., 2020]
RORC (biochemical pActivity 4.05; cellular pActivity 6.78); BRD4 (cellular pActivity 5.33) -> PD120555
RORC (biochemical pActivity 4.4); MAPT (biochemical pActivity 4.85) -> WAY-384515
RORC (biochemical pActivity 4.45) -> Tenovin-1
RORC (biochemical pActivity 4.45) -> THEOFIBRATE
